Organism: Homo sapiens
Source: Alliance of Genome Resources disease annotations
Evidence codes: IAGP association of genotype and phenotype

Associated genes (1):
- LAMA4 (laminin subunit alpha 4): implicated, IAGP

Disease: dilated cardiomyopathy 1JJ
A dilated cardiomyopathy that has material basis in mutation in the LAMA4 gene on chromosome 6q21.
Identifier: DOID:0110438
Synonyms: CMD1JJ; LAMA4-RELATED CONDITION
Parent terms: is a autosomal dominant disease; is a dilated cardiomyopathy
